Organism: Homo sapiens
Source: ChEA3 tissue library, pancreas
Content: genes co-expressed with the factor in samples of this tissue

Co-expressed genes (300):
SSH2, SH3BP5, YY1AP1, NCF2, FCGR3B, C1orf162, MNDA, FGR, S100A8, PHC3, ITSN2, TUT7, S100A9, KAT6A, TCP11L2, FPR2, USP15, GCSAM, AQP9, FPR1, PARP8, HCLS1, PRDM2, SPI1, RBM33,
LSP1, TRAF3IP3, TASL, SYK, USF3, INO80D, JAML, PHF11, MBD2, LY86, LCP2, GBP5, ZEB1, AL078584.1, NCF1, NCF1C, SMAP2, ARHGAP25, HCK, AIF1, TAGAP, LRRC25, AC009950.1, STX11, GIT2,
APBB1IP, TYROBP, DOCK8, PLEK, RCSD1, NIPBL, CD180, MARF1, MEFV, TIPE2, CYTIP, NSD3, CD52, IPCEF1, GIMAP4, LYN, GIMAP7, EVI2B, TET2, S100A12, DOCK2, MARCHF1, FCGR3A, CFP, LCP1,
LRRK2, SLA, WAS, ZC3H6, SNX20, MYO1F, CXCR2, CD48, CALHM6, GIMAP6, STK17B, GPR65, RASSF2, ROCK1, GAPT, GIMAP1, BTK, NCF4, PIK3CG, IRAG2, FCN1, ARHGEF6, SETD2, IRF8, CXCR1,
IKZF1, NCKAP1L, CLEC7A, KMT2C, RIOK3, ATXN1, NHSL2, FLACC1, NCOA1, ZCCHC2, PIK3R5, ATXN7L1, STAP1, PTPRCAP, ANKRD44, CYBB, CD160, EPB41, FYB1, GNLY, GPSM3, TMEM71, FAM117B, CEACAM3, EVI2A,
SP140, NCF1B, TBX21, RP11-274B21.1, FCRL6, ELF1, SASH3, ELK4, LST1, MBNL3, MYO1G, XRN1, MIER1, TFEC, NKG7, GIMAP5, IGKV1-39, PTPN6, PNRC1, STK10, CX3CR1, KDM7A, C1orf115, CREBRF, AKNA,
PILRA, DENND4A, AC093642.5, GBP1, BANK1, ABI3, IKZF3, MYOM2, ARHGAP15, MOB3A, DNASE1L3, PRKCH, ARHGAP9, ARHGDIB, CYRIA, CARD6, STAT4, THEMIS2, PSTPIP1, KLF2, USP3, ZEB2, BCL2A1, NFATC2, TKTL1,
TCL1A, AC005086.3, CBLB, P2RY14, IRF2, HBA1, BCL11B, RIPOR2, SHE, PTPN22, C19orf38, SLAMF6, NCR1, TRGC2, AC013264.1, CTB-133G6.1, AIM2, HELZ, HBA2, AGO4, IL16, PRKCB, PTPRC, CD5L, CIDEB,
PHF21A, TNFSF8, KMT2E, DEFA3, XXBAC-BCX360G3.2, XXBAC-BPG554J19.2, RUBCNL, CD300LF, TRAT1, LCOR, MATK, APOL3, FLI1, GVINP1, GIMAP8, MYD88, NFATC3, CST7, SIGLEC9, MEOX2, RNF168, JAK2, CD53, SLC46A2, ATP8B4,
FOXN3, ARL11, CASP1, GZMH, PROK2, IGLL5, EMSY, CYTH1, CD300E, LRCH1, KLF3, LYL1, CTC-554D6.1, BIN2, HECA, BCL2, IGHV4-34, STK39, GZMB, CLC, CD37, P2RY10, ZNF831, DISC1, CNTRL,
GIMAP2, UBASH3A, FGL2, MPEG1, FGFBP2, C11orf21, BTLA, ARHGAP30, PPP1R16B, CD244, SOWAHD, PYHIN1, CD300A, SH2D3C, H4C13, HLA-DPB1, GMFG, MEF2C, MKRN1, CYFIP2, RP11-427P5.3, LRRFIP1, TXLNB, ZNF366, ERG,
PHOSPHO1, L3MBTL3, PTK2B, STK4, GAB3, CTSS, SH2D1A, NFE2, CDC14A, LILRA1, RP11-206L10.8, PRF1, RICTOR, GATAD2B, PLEKHA2, NPAT, MSX2P1, EP300, ARAP2, GZMA, RASGRP4, PRKCQ, FBXW7, DOCK10, BCL2L2-PABPN1

Transcription factor: MXD1 (MAX dimerization protein 1)
